Set: HOXC9
Species: Homo sapiens
Database: Harmonizome dataset Pathway Commons Protein-Protein Interactions
Description: homeobox C9. This gene belongs to the homeobox family of genes. The homeobox genes encode a highly conserved family of transcription factors that play an important role in morphogenesis in all multicellular organisms. Mammals possess four similar homeobox gene clusters, HOXA, HOXB, HOXC and HOXD, which are located on different chromosomes and consist of 9 to 11 genes arranged in tandem. This gene is one of several homeobox HOXC genes located in a cluster on chromosome 12. [provided by RefSeq, Jul 2008] (NCBI Entrez Gene Database, 3225)
Link: http://www.ncbi.nlm.nih.gov/gene/3225
Set type: interacting protein
Association: protein-protein associations from low-throughput or high-throughput protein-protein interaction data
Measurement: association by data aggregation

Genes (259):
AASDHPPT, ABL1, ACTR1A, AHCYL2, AKAP11, ALKBH2, ALYREF, ANAPC10, ANKRD17, ANXA2, AP3B1, ARCN1, ARL1, ARL8B, ASF1A, ASH2L, ATG7, BACH1, BCAS2, BCL7C, BET1, C11orf58, C1orf35, CAD, CAMSAP3,
CBX6, CCDC59, CDC23, CDC42, CDK2, CELF2, CEP55, CFL1, CHAF1A, CHEK1, CLASP1, CNN3, CNOT12, COA5, COL1A1, COX5B, CPSF6, CSE1L, CSNK2A1, CSNK2B, CTPS1, CTTN, CUL2, CWC15, DAZAP1,
DDX24, DEPDC7, DES, DMWD, DNAJA2, DNAJC9, DYNLL2, ELAVL2, EPB41L3, ESS2, FARSB, FIP1L1, FIS1, FLYWCH1, FTO, GATAD2A, GCN1, GFAP, GFM1, GFM2, GIPC1, GMNN, GNL3L, GNPAT, GPATCH4,
GPHN, GPN3, GSTP1, GTF2A1L, GTSE1, GYS1, H1-3, HCFC1, HEY1, HIKESHI, HMGB1, HMMR, HNRNPA1, HOXA9, HOXB9, HOXC13, HOXC8, HOXD1, HOXD9, HSP90AA1, IER3IP1, IPO5, IRF9, KLF16, LARP7,
LDHB, LENG1, LRRC1, LSM14A, LSM2, MAP7D2, MARCKS, MARK2, MAZ, MED30, MED8, MEPCE, MICU1, MKI67, MRPL15, MRPL41, MRPL44, MRPL58, MRPL9, MRPS11, MRPS16, MRPS21, MRPS31, MSANTD4, MSX1,
MYH10, MYL12A, MYL6, MZT2B, NACA, NCOR1, NEFM, NMI, NRDC, NUP155, NUP188, NUP50, NUP93, PARK7, PARP1, PCGF2, PDCD2L, PDCD6, PDCD7, PEX5, PIN1, PLS3, POLR2A, POLR2D, POLR2G,
POLR3D, POU2F1, PPIL1, PPM1G, PPP2R2C, PPP2R2D, PRC1, PRMT1, PRPF19, PRPF31, PSME3IP1, PTBP3, RAB10, RAB1A, RAB23, RAB8B, RABAC1, RAC3, RAD54L2, RAE1, RAN, RANGAP1, RBFOX2, RBM39, RCBTB1,
RER1, RNF138, RNH1, RNPC3, RPL11, RPL30, RPL35A, RPL38, RPRD1A, RPS10, RPS11, RPS14, RPS19BP1, RPS27, RPS28, RPS4X, RPS7, RRBP1, SACK1D, SART1, SCRIB, SDE2, SEC16A, SEC24B, SEPTIN9,
SERPINE1, SF3B5, SKA3, SLC5A3, SLX1B, SLX4, SMARCA5, SMARCB1, SNAP29, SNRNP35, SNRPA, SNRPE, SNX3, SRI, SRP19, SSBP1, SSRP1, TAF15, TARDBP, TBC1D4, TCOF1, TERF2, TF, TFCP2, THOC2,
TIA1, TIMM44, TK1, TMED10, TMPO, TNPO1, TNPO2, TNRC6C, TOPBP1, TP53, TRIM33, TRIP11, TTLL12, TUBA1A, TUBA1C, TUBB, TXN, UBA5, UBE2O, UBR5, UPF1, UPF2, VAT1, WDR41, WDR48,
XPO1, XPO5, YIPF1, YKT6, ZFP36, ZMAT5, ZNF282, ZNF384, ZNF768
